Organism: Homo sapiens
Source: ChEA3 tissue library, upper GI
Content: genes co-expressed with the factor in samples of this tissue

Co-expressed genes (300):
ELF4, ANKRD52, NACC1, PLXNA1, ZNF768, CCDC85C, ATP2A2, LLGL1, CEP170B, DNAJC5, RPS6KA4, MTSS2, FURIN, MICALL1, AGRN, LAMA5, VAC14, KLF13, RXRA, MMP14, MEPCE, EIF3B, TMEM250, CLSTN1, TBC1D16,
POM121, TRIM25, LMNB1, G6PD, KRT74, GANAB, ADAM15, TSSK6, RP11-603B24.2, RPL7A, RP11-274B21.4, CDC25B, ILRUN, EIF4G2, PRRC2B, RP11-665C16.9, FAM53A, ATP1A1, GAPDH, EIF4A1, ADAR, ALDOA, ENO1, PKM, HOXD13,
EIF4G1, KBTBD4, ADGRG1, SSTR5, RPL4, NCR3LG1, TSSK5P, ANAPC2, BLTP2, POLR2A, MCM7, HMX1, RAI1, APH1A, ALG1L6P, KLK14, DAG1, SENP3, RP11-343C2.11, HOXC13, GEMIN8P4, DAB2IP, ASAP2, TPD52L2, SRC,
ENTPD7, C1QL4, IRAK1, EWSR1, PDIA3, FASN, AC090945.1, ITGA6, RCC2, VAX2, RP11-262H14.5, SLC7A8, ZIC2, GAS2L1, COL17A1, AC011290.5, NEK2P4, AHCY, RANGAP1, AC255361.1, HOXD11, ULBP3, WNT3A, FOXM1, MAPRE1,
PES1, GFI1, HNRNPLP2, EGFR, LGALS3BP, INHA, SLC9A3P2, AC024937.6, AP1G1, RP11-146E13.5, SRP9P1, EMX1, NCAPD2, MYBBP1A, MROH6, XRCC6P2, FBRS, MFN2, ITGB4, YBX1, SLC25A5P5, EFNA2, RPS2, TEKTIP1, RFWD3,
ARF3, RP5-961K14.1, ARTN, SEPTIN9, KRT9, UNC119B, RAVER1, TIGD3, RP11-599J14.2, JADE2, PFN1, CHMP4B, PRRC2A, IQCJ-SCHIP1, MAFG, MYBL2, ABHD17AP4, GJA3, CTD-2545G14.7, AC018641.7, GOT2, PAX7, MTX1LP, RPS4XP22, FERMT1,
SCD, RP11-500M8.7, SACK1D, LHX3, RP11-989E6.13, PPAN-P2RY11, PADI3, NDOR1, YWHAG, LMNA, FAM201B, TEX19, TP53TG5, RPN2, CCDC71, NSUN2, DUSP5P1, ALX4, YBX1P2, SLC45A3, ZC3H7B, TLX1, PLEC, HOXD12, CAPN1,
AL021546.6, CYP26C1, NUP210, KLK6, HCFC1, PXN, CRYBB2, ATXN2L, GPC1, ATP5MF-PTCD1, TAOK2, HOXC10, PRPS1P2, XRCC6, RUSF1, POTEF, EIF5A, MGAT5, UGT1A3, TRRAP, RPL9P29, CNOT1, HSFX1, ACTBP8, PRPF19,
RP11-5P18.10, UPF1, YWHAZP2, VAV2, BNIP3P11, HNRNPA1P26, RP11-565P22.6, GPR107, EN1, PCNPP1, NOP2, HNRNPA1P8, FIBCD1, EEF1A2, EIF4H, RAPGEF1, ANXA2P1, TFRC, EEF1A1P16, CDH3, HNRNPA3P12, SMG5, SH2D2A, SCRN1, UBQLN4P1,
PDIA3P1, NONO, KCNJ5-AS1, GAPDHP38, ZNF572, TVP23C-CDRT4, GNG13, KLK4, HNRNPA3P10, POLD2P1, DHX37, CCT5, MSN, SLC16A1, SLC3A2, HDGF, IFNLR1, LPCAT1, FKBP8, HMGA1P8, TTLL12, LAMP1, GTF2IP5, NECAB2, KCNH4,
UQCRFS1P1, ESPNL, CENPB, EEF2, PSPHP1, KRT8P14, SAPCD2, TRIM28, TRIP13, PCNX3, MT-CO1, SSU72L5, RP11-80H5.5, NUTM2G, AMER1, PPIAP9, RANP1, HOXC9, CAD, CS, RP11-540B6.2, CCT6A, AP2B1, PRNP, PSD4,
SREBF1, ELMO3, PKDREJ, EFHD2, ACTL8, USP32P3, OR7C2, HSPE1P3, RP11-216L13.21, CCAR2, SLC25A5P1, TGFB1, SSU72L2, DEFB126, AC002985.3, OXCT2, GAPDHP58, CCDC187, DLST, RP11-244F12.1, MATN3, PLK1, UCN2, GTF2IP4, VOPP1

Transcription factor: ERF (ETS2 repressor factor)
